Set: WM-115
Species: Homo sapiens
Database: Harmonizome dataset COSMIC Cell Line Gene Mutation Profiles
Set type: cell line
Association: gene-cell line associations by mutation of gene in cell line
Measurement: gene mutation by data aggregation

Genes (560):
SFTA2 ZNF280D KEAP1 DTNB RABEP2 DSG2 ZNF266 NDUFV3 CSMD1 SCN4A IDE MYOD1 ADAM28 LTN1 FCRL3 HPN CELF1 PLOD1 RHOT2 CERK GEMIN5 ROR1 SYT9 DAPK2 LRP1B
MED16 CAPN11 POU5F2 DOCK2 MRE11 SPTA1 COL5A1 SEMA4C PTPRT ANKFN1 HYCC2 SYT10 CACNA1S PRSS1 KRTAP27-1 VASN SNCB SPTBN1 ZFHX4 MTCL1 GTF3C5 CATSPERT NLRP2 TACC1 CREB3
SSRP1 GAPDH AQP3 TPSD1 RABGAP1L OR8H3 MUC6 EDARADD ACTC1 SNRPA DNAH9 ISOC2 PAQR7 SALL3 SLC16A8 ACOX2 TBATA ZNF729 PAPPA2 ANKRD18A GZMM PLCB2 PATJ LRTOMT FEZF2
PPP1R9A ST7L DCDC1 TTN EOGT BPTF ILF3 OR10G7 BMP3 ITPKC LRCH2 SIKE1 CCDC158 TBX5 KPRP RPTOR LHCGR MYO1A TCF20 RFXANK LLPH ADGRG7 SMG1 LRBA NRSN1
ADCY8 WDTC1 PPEF2 ZBTB44 QSER1 CRISPLD2 NCOR1 FOXD4L5 ZSWIM2 SHD PFAS PATE1 KCNT2 BRINP3 KPNA3 ADCY7 MON1B MYO18A WDR3 ZNF382 ST18 B3GALT1 PRG3 TRIP6 SHROOM3
CLTC NHSL2 OR2A4 UNC93B6 FAM169A FCGR3B TRIM15 COL19A1 PLPBP BRD1 ZNF423 MYO18B DIS3 MUC12 SLC22A23 DEK TRAPPC9 OR51I1 DRC12 THBS2 KERA KCNJ6 MROH1 TUBB1 TMC5
APOBEC3C WDR45B CAPN12 PLEC ZNF585A MYBPC2 SAXO1 HYAL1 PLEKHG6 DEFB133 MEOX1 MXRA5 SRCAP TSNARE1 PBX3 SEMA6B FBXW9 FBN1 SMARCAL1 IQGAP1 LCP1 NAV2 RRP1 ALKBH8 WDR49
NPHS1 ASAP1 LOC81691 CEP126 TBC1D8 BBS7 ZNF148 SORCS3 ZRANB1 ASCC3 DNAH7 DCP1A CNTNAP4 WIPF3 CLDN25 CNNM1 SNU13 ASPDH SLC22A9 DRC8 SLC16A13 ELP2 PRKCI CWC22 MRGPRG
POTEI SORCS2 SIPA1L1 DPP6 APEX1 VMA22 MAP4K5 DNTT ZSCAN5DP MIA2 CBY2 ACAN TDRD1 PTPRK TTC17 FBLN2 DCAF4L1 MYO7B HESX1 S1PR5 NCOR2 ITGA7 IQCK PYGM FTCD
MCCC1 TBR1 CD84 DSG3 ZNF511 GJB5 VWA5A MYH8 ACRBP NT5C1B TMT1B MS4A8 BRAF KLHL5 BMX ABCA12 TECTA DNAH10 NRP2 OR1M1 SIM1 PXDNL DPYS PCNX2 COL11A1
PRAG1 VPS13B GPS2 SLC22A6 PIWIL1 MICAL2 ICE2 ARSJ GNE LRTM2 ERC2 PSG9 ZNF251 GBA1LP LRP12 SLC26A9 TGS1 ARHGAP11A DPF1 BCL9 MMP16 MTARC1 C4BPA CDC42EP4 SHARPIN
TRIM51 MAP3K13 ZNF425 AFM ZNF430 FRG2C KSR2 CACNA1D DISP3 CHRM3 SDK1 GIPC1 BLTP3A CDH13 LRP1 NEXMIF SERPINA9 ARHGAP31 GRXCR1 DOCK3 SULF2 MBD1 GARRE1 CCDC88B CFAP74
USP36 NELL2 DST REEP1 RO60 USP42 STK17B CSMD3 ARK2C VRK3 RPL3L MRC2 NCBP1 ZNF527 CD177 BMI1 SLC2A12 RXRA EIF5B TNS1 FBXW11 FREM1 OR7E24 NLRP1 CMYA5
CHFR PDE1A MPDZ HLA-B SRRM2 SYNE1 TOP3B XIRP2 LRRCC1 ERGIC3 SAMHD1 RBAK FCGBP ZNF721 DNAH2 ZNF658 TOGARAM1 ANKRD36 ANKRD13D HHLA2 ZCCHC2 PSMC6 ZNRF1 DBH DOCK8
PKD1 ADGRE3 GRIK3 LRRC8E GRAMD1B WDR62 OR2F1 RFX2 BEST2 PCLO RNF17 KHDRBS1 LRRN2 MYO16 PLEKHA4 CPT1B KRT13 JCAD DNAH14 FGFR3 SH2D3C ZNF208 PRAMEF12 GALNT9 SLC9A8
PRAMEF2 STARD13 BICDL1 SLC17A6 SLC11A1 ALB ALPK3 NAPSB ZNF667 OBSCN THADA KRT12 PDGFA TGM4 RAD50 GRM3 RBM19 FLCN SPRR1B TNXB GAP43 ST6GALNAC3 EPPK1 PCDH15 PIK3R1
SATB2 BORCS5 MAP7D1 C1QTNF2 UNC13C NACA SLC6A18 MYL3 OTOA ATP13A3 PHKB ITGAD WIPF2 PKP2 HEG1 PKN1 ATP2A3 CRPPA MYL6B WFS1 DRD3 ALDH6A1 LARGE1 TRRAP PNPLA1
LANCL2 TOX3 NPFFR2 PGM5 PPIP5K1 MAP3K15 RABEP1 NRG2 RASSF6 TOPBP1 MDN1 MYH2 NINL PSG1 MPV17 CYP3A7 C8A FOXD4 HGF HEATR5A OSBPL5 SCNN1D TRIM58 FXYD1 SLC26A8
MYH10 SLC6A14 OR4D9 NFIX GRIN2B DGKG MED15 CNTN5 TTLL6 LPIN1 NF2 POM121L2 CIMIP2A ADCY9 GIMAP2 KLHL29 CCDC149 SLC5A10 ZNF155 FOXB2 AAK1 ERGIC1 ENO3 SMAD4 SHISA9
LBP PPP2R2C FLG2 HAVCR2 GATB BIRC6 MKX CNTROB MICB SEL1L KCNE1 GRIK4 ZEB2 ADAMTSL2 MKI67 MYO10 MYO1F SNX25 NRXN2 SERPINE1 AURKB HDAC7 TNNT2 ABCC1 DNAH3
PKD2 MYH3 KCNK16 TCTN2 MYO3A SV2C EFHB AFP MSH6 MYBL1 GOLGA8IP MYT1 CYTH4 UTRN EPYC XPO1 CLDN1 CMAS MKRN3 PTDSS2 PRUNE2 PML PTPRM CCT6B LAMB4
TBC1D9 RNF133 ABCC6 GALNT17 SLC2A5 CACNA2D3 XKR6 TFAP2E TSNAXIP1 HNRNPA1P16 TEX13A SMC1B SDSL LOXHD1 MUC16 KIF1A KIAA0825 FKBP8 UNC13B IFIT5 ADAM9 IARS2 DAAM2 TMEM63A GMIP
TRPM2 ZNF263 ADARB2 PLEKHN1 C1S SEMA3A POLR1B VSIG1 OSBP2 RAPGEF5
